Organism: Saccharomyces cerevisiae S288C
Source: Gene Ontology annotations
Aspect: biological process
Evidence codes: IBA biological aspect of ancestor; IEA electronic annotation; IGI genetic interaction; IMP mutant phenotype

Genes annotated directly (3):
- THI72: involved in, IGI with THI7 PMID:16850348; IGI with NRT1 PMID:16850348; IGI with THI7 PMID:9235906; IBA; 1 more
- NRT1 (nicotinamide riboside transporter): involved in, IGI with THI7 PMID:16850348; IGI with THI7 PMID:9235906; IBA; IEA
- THI7: involved in, IGI with NRT1 PMID:16850348; IMP PMID:16850348; IMP PMID:9235906; IGI with THI4 PMID:9358046; 3 more

Further genes annotated to more specific terms (1):
TPC1

GO term: thiamine transport
The directed movement of thiamine into, out of or within a cell, or between cells, by means of some agent such as a transporter or pore. Thiamine is vitamin B1, a water soluble vitamin present in fresh vegetables and meats, especially liver.
Identifier: GO:0015888
Synonyms: thiamin transport; vitamin B1 transport
Parent terms: is a vitamin transport; is a nitrogen compound transport; is a sulfur compound transport
Child terms with annotated genes: thiamine transmembrane transport (2)
